(S)-nicardipine
Homo sapiens, Probes & Drugs

Targets (10):
- CACNA1C (calcium voltage-gated channel subunit alpha1 C): biochemical pActivity 9.3
- CACNA1D (calcium voltage-gated channel subunit alpha1 D): biochemical pActivity 9.3
- CACNA1S (calcium voltage-gated channel subunit alpha1 S): biochemical pActivity 9.3
- CYP1A2 (cytochrome P450 family 1 subfamily A member 2): biochemical pActivity 4.9
- CYP2C19 (cytochrome P450 family 2 subfamily C member 19): biochemical pActivity 5.5
- CYP2C9 (cytochrome P450 family 2 subfamily C member 9): biochemical pActivity 6.5
- CYP2D6 (cytochrome P450 family 2 subfamily D member 6 (gene/pseudogene)): biochemical pActivity 5.1
- CYP3A4 (cytochrome P450 family 3 subfamily A member 4): biochemical pActivity 6.0
- LMNA (lamin A/C): biochemical pActivity 5.5
- TSHR (thyroid stimulating hormone receptor): biochemical pActivity 4.8
